Organism: Homo sapiens
Source: KEA3, HIPPIE library
Content: binding partners from HIPPIE

Interacting proteins (70):
MXRA5, GNAO1, PDE3B, CDKN1B, PIK3CA, PPP2CA, ILK, RPE, ZNF527, CUL1, LAMC1, PDK1, NFKBIA, CSDE1, TTC3, IKBKB, IKBKG, GNAZ, FLT1, KCTD12, NUDCD1, CCNA2, TOX2, HSP90AA1, MAL2,
TSC2, PLEKHO1, AAVS1, PIK3R2, SPOCK3, PIK3CD, CASP3, HNRNPA2B1, UNC13C, PIK3R1, GTF3C1, PIK3R3, CASP9, PIK3CG, NFKBIE, NFKBIB, UBE2E1, SNX8, CDC37, NEDD4, SOS1, HCLS1, RPS27, RELA, HSP90AB1,
PIK3CB, PRKCD, PDE3A, GSK3B, FKBP5, PRMT6, PRPF40A, TCL1A, IARS1, ZNF354C, PRKCZ, PKM, CLIP3, FBXO7, NEDD4L, ARRB2, NFKB1, AKT1, CDKN1A, PDPK1

Kinase: AKT3 (AKT serine/threonine kinase 3)
